# erythrokeratodermia variabilis et progressiva 3

Organism: Rattus norvegicus
Source: Alliance of Genome Resources disease annotations
Evidence codes: IEA electronic annotation

An erythrokeratodermia variabilis that is characterized by normal skin at birth but develop hyperpigmentation and scaling at sites of friction in childhood, with progression to near-confluent corrugated hyperkeratosis, palmoplantar keratoderma, and transient figurate erythema and that has material basis in heterozygous mutation in the gene encoding connexin-43 (GJA1) on chromosome 6q22.

Associated genes (1):
- Gja1 (gap junction protein, alpha 1): implicated via orthology, IEA based on GJA1 (Hsa)

Identifier: DOID:0080249
Synonyms: MIM:617525
Parent terms: is a erythrokeratodermia variabilis; is a autosomal dominant disease
